Organism: Mus musculus
Source: Gene Ontology annotations
Aspect: molecular function
Evidence codes: IBA biological aspect of ancestor; IEA electronic annotation; IMP mutant phenotype; ISO sequence orthology; ISS sequence or structural similarity

Genes annotated directly (4):
- Cul5 (cullin 5): enables, IMP PMID:17974915; ISS; IBA; ISO
- Cul4b (cullin 4B): contributes to, IEA; ISO | enables, IBA
- Skp1 (S-phase kinase-associated protein 1): enables, IEA; ISO
- Ddb1 (damage specific DNA binding protein 1): contributes to, ISO | enables, IEA; ISO

Genes annotated directly: enables, IBA; IEA; ISO (5):
- Cul1 (cullin 1)
- Cul2 (cullin 2)
- Cul3 (cullin 3)
- Cul4a (cullin 4A)
- Cul7 (cullin 7)

GO term: ubiquitin ligase complex scaffold activity
The binding activity of a molecule that brings together an ubiquitin ligase and an ubiquitin ligase-substrate adaptor, permitting those molecules to function in a coordinated way.
Identifier: GO:0160072
Parent terms: is a protein complex scaffold activity
